Serine/threonine kinase 32 family (STK32)
Homo sapiens, HGNC gene groups

STK32A, STK32B and STK32C are closely related serine/threonine kinases that form a subfamily within the AGC family kinases. References: PMID:23524293.

Identifier: HGNC group 3508
Parent terms: subgroup of AGC family kinases

Members (3):
- STK32C (serine/threonine kinase 32C)
- STK32B (serine/threonine kinase 32B)
- STK32A (serine/threonine kinase 32A)
